GO term: protein-arginine omega-N asymmetric methyltransferase activity
Species: Xenopus tropicalis
Database: Gene Ontology annotations
Description: Catalysis of the addition of a second methyl group to methylated peptidyl-arginine. Methylation is on the same terminal nitrogen (omega nitrogen) residue that was previously methylated, resulting in asymmetrical peptidyl-N(omega),N(omega)-dimethylated arginine residues.
Identifier: GO:0035242
Synonyms: protein arginine omega-N asymmetric methylase activity; protein arginine omega-N asymmetric methyltransferase activity
Parent terms: is a protein-arginine N-methyltransferase activity
Aspect: molecular function
Evidence codes: IBA biological aspect of ancestor; IEA electronic annotation; ISS sequence or structural similarity

Genes annotated directly (3):
- prmt1 (protein arginine methyltransferase 1): enables, IEA; ISS; IBA
- prmt6 (protein arginine methyltransferase 6): enables, IEA; ISS
- prmt8 (protein arginine methyltransferase 8): enables, IEA; IBA

Genes annotated directly: enables, IEA (4):
carm1, carm1l, prmt2, prmt3
